AMMECR1
Homo sapiens, miEAA, NPInter mature

microRNAs (50):
- hsa-miR-379-3p
- hsa-miR-130a-3p
- hsa-miR-548x-3p
- hsa-miR-922
- hsa-miR-508-3p
- hsa-miR-660-5p
- hsa-miR-27b-3p
- hsa-miR-2054
- hsa-miR-148b-3p
- hsa-miR-4311
- hsa-miR-4299
- hsa-miR-129-2-3p
- hsa-miR-10b-3p
- hsa-miR-382-5p
- hsa-miR-3130-3p
- hsa-miR-380-3p
- hsa-miR-216a-3p
- hsa-miR-2052
- hsa-miR-520a-3p
- hsa-miR-330-3p
- hsa-miR-3125
- hsa-miR-200a-3p
- hsa-miR-1252-5p
- hsa-miR-15b-3p
- hsa-miR-297
- hsa-miR-103a-2-5p
- hsa-miR-485-3p
- hsa-miR-671-3p
- hsa-miR-2116-3p
- hsa-miR-19b-1-5p
- hsa-miR-3148
- hsa-miR-568
- hsa-miR-19a-3p
- hsa-miR-200b-3p
- hsa-miR-411-3p
- hsa-miR-221-3p
- hsa-miR-107
- hsa-miR-3681-3p
- hsa-miR-1229-3p
- hsa-miR-3166
- hsa-miR-708-3p
- hsa-miR-497-3p
- hsa-miR-19b-2-5p
- hsa-miR-222-3p
- hsa-miR-524-3p
- hsa-miR-548q
- hsa-miR-605-5p
- hsa-miR-138-2-3p
- hsa-miR-28-3p
- hsa-miR-3139
